microRNA set: Regulation of pyruvate dehydrogenase (PDH) complex
Species: Homo sapiens
Database: miEAA, miRPathDB Reactome mature

microRNAs (1):
hsa-miR-27a-3p
